Gene list: macrophage differentiation
Species: Danio rerio
Database: FishEnrichr library Phenotype GeneRIF
Set type: genes linked to the term through PubMed papers that mention both

Genes (9):
irf8, stat6, LOC101885606, il4, spi1b, sp7, rac2, cebpa, ism1
